Organism: Canis lupus familiaris
Source: Gene Ontology annotations
Aspect: molecular function
Evidence codes: IEA electronic annotation

Genes annotated directly (1):
- DUS2: enables, IEA

GO term: tRNA-dihydrouridine20 synthase activity
Catalysis of the reaction: a 5,6-dihydrouracil20 in tRNA + NAD(P) = H+ + a uracil20 in tRNA + NAD(P)H.
Identifier: GO:0102264
Parent terms: is a tRNA dihydrouridine synthase activity
